Organism: Saccharomyces cerevisiae S288C
Source: Alliance of Genome Resources disease annotations
Evidence codes: IEA electronic annotation

Associated genes (11):
- ATG8 (ubiquitin-like protein ATG8): marker via orthology, IEA based on Map1lc3a (Rno)
- COX2 (cytochrome c oxidase subunit 2): marker via orthology, IEA based on Mt-co2 (Rno)
- GAT1 (Gat1p): implicated via orthology, IEA based on GATA5 (Hsa)
- GZF3 (Gzf3p): implicated via orthology, IEA based on GATA5 (Hsa)
- MRK1 (putative serine/threonine protein kinase MRK1): marker via orthology, IEA based on Gsk3b (Rno)
- PLC1 (phosphatidylinositol phospholipase C): marker via orthology, IEA based on Plcg1 (Rno)
- RHO1 (Rho family GTPase RHO1): marker via orthology, IEA based on Rhoa (Rno)
- RIM11 (serine/threonine protein kinase RIM11): marker via orthology, IEA based on Gsk3b (Rno)
- SDH2 (succinate dehydrogenase iron-sulfur protein subunit SDH2): marker via orthology, IEA based on Sdhb (Rno)
- SFK1 (Sfk1p): marker via orthology, IEA based on Dram1 (Rno) | implicated via orthology, IEA based on DRAM1 (Hsa)
- TEP1 (putative phosphatidylinositol-3,4,5-trisphosphate 3-phosphatase): marker via orthology, IEA based on PTEN (Hsa), Pten (Rno)

Disease: acute myocardial infarction
Identifier: DOID:9408
Parent terms: is a myocardial infarction
